SWI/SNF complex
Caenorhabditis elegans, Gene Ontology annotations

A SWI/SNF-type complex that contains 8 to 14 proteins, including both conserved (core) and nonconserved components; contains the ATPase product of the yeast SNF2 or mammalian SMARCA4/BAF190A/BRG1 gene, or an ortholog thereof.

Identifier: GO:0016514
Synonyms: SWI-SNF complex
Parent terms: is a SWI/SNF superfamily-type complex
Aspect: cellular component
Evidence codes: IBA biological aspect of ancestor; IEA electronic annotation; ISS sequence or structural similarity; NAS non-traceable author statement

Genes annotated directly (11):
- swsn-3 (HMG box domain-containing protein): part of, NAS PMID:23457234; IBA
- phf-10 (PHD finger protein 10;PHD-type domain-containing protein): part of, NAS PMID:23457234
- swsn-6 (Actin-related protein 4): part of, NAS PMID:23457234; IBA
- pbrm-1 (Bromo domain-containing protein;HMG box domain-containing protein): part of, IBA
- ham-3 (SWI/SNF chromatin-remodeling accessory subunit 1): part of, NAS PMID:23457234; ISS; IBA
- swsn-2.2 (SWI/SNF chromatin-remodeling accessory subunit 2): part of, NAS PMID:23457234; ISS; IBA
- swsn-4 (SWI/SNF chromatin remodeling complex core catalytic subunit swsn-4): part of, NAS PMID:23457234
- swsn-1 (SANT domain-containing protein;SWI/SNF complex subunit SMARCC2;SWIRM-assoc_1 domain-containing protein): part of, NAS PMID:23457234; IBA; IEA
- swsn-9 (Bromo domain-containing protein): part of, NAS PMID:23457234
- snfc-5 (SWI/SNF Subunit INI1 DNA binding domain-containing protein): part of, NAS PMID:23457234
- let-526 (ARID domain-containing protein): part of, NAS PMID:23457234; IEA; IBA; ISS PMID:22119053
